cell migration involved in mesendoderm migration
Rattus norvegicus, Gene Ontology annotations

The orderly movement of epithelial cells from one site to another that contributes to the migration of mesendodermal tissue.

Identifier: GO:0090134
Parent terms: is a cell migration involved in gastrulation; part of mesendoderm migration
Aspect: biological process
Evidence codes: ISO sequence orthology

Genes annotated directly (1):
- Fgf8 (fibroblast growth factor 8): acts upstream of or within, ISO
